Organism: Homo sapiens
Source: MSigDB 2026.2.Hs, Human Phenotype Ontology

Members (5):
BNC2, LMOD1, MYH11, MYLK, MYOCD

Set: HP_FETAL_MEGACYSTIS
Fetal megacystis. Fetal megacystis is an abnormally enlarged bladder identified at any gestational age. [https://orcid.org/0000-0002-0736-9199, PMID:20837325]
Exact source: HP:0010956
